Organism: Homo sapiens
Source: DisGeNET, all sources
Class: Finding

Score 0.1 to 0.3 (8):
- DNAH1 (dynein axonemal heavy chain 1)
- CFAP44 (cilia and flagella associated protein 44)
- CFAP69 (cilia and flagella associated protein 69)
- CFAP43 (cilia and flagella associated protein 43)
- ARMC2 (armadillo repeat containing 2)
- QRICH2 (glutamine rich 2)
- CFAP251 (cilia and flagella associated protein 251)
- FSIP2 (fibrous sheath interacting protein 2)

Disease: Coiled sperm flagella
UMLS: C4539789
